DUBm complex
Gallus gallus, Gene Ontology annotations

A protein complex that forms part of SAGA-type complexes SAGA and SLIK, and mediates deubiquitination of histone H2B. In S. cerevisiae, the DUBm consists of the proteins Ubp8p, Sgf11p, Sus1p, and Sgf73p.

Identifier: GO:0071819
Synonyms: deubiquitinating module; deubiquitination module
Parent terms: is a nuclear protein-containing complex
Aspect: cellular component
Evidence codes: IBA biological aspect of ancestor; IEA electronic annotation

Genes annotated directly (1):
- ENY2 (ENY2, transcription and export complex 2 subunit): part of, IBA; IEA
